Set: PMC5580270 F4
Species: Homo sapiens
Database: Enrichr library PFOCR Pathways 2023
Study: PMC5580270
Set type: genes read from a pathway figure of a published paper
Resource: https://pfocr.wikipathways.org/

Genes (20):
ACAA1 ACAA1A ACACA ACADL ACLY ACSL1 APOA1 APOC2 CD36 CPT2 FABP1 FADS6 FASN GPAM LPL MDH1 ME1 PPARA RXRA SCD
